Plasmacytoid Dendritic Cell, spleen
Homo sapiens, Human Reference Atlas ASCT+B tables

Located in: Perifollicular Zone; Superficial Zone; Periarteriolar Lymphoid Sheath (PALS)
Organ: spleen
References: https://doi.org/10.4049/jimmunol.1002632; https://doi.org/10.1186/s13059-019-1906-x; https://doi.org/10.1111/imm.12469

Gene markers (2):
CLEC4C+, IL3RA+

Protein markers (4):
CD303+ CD11c- CD304+ CD123+
